Organism: Rattus norvegicus
Source: Rat Genome Database disease ontology annotations
Evidence codes: ISO sequence orthology

Genes annotated directly (3):
- Bcor (BCL6 co-repressor): susceptibility, ISO PMID:23470693
- Il1b (interleukin 1 beta): ISO PMID:30803280
- RT1-Bb (RT1 class II, locus Bb): ISO PMID:29594988

Further genes annotated to more specific terms (3):
- Alb (albumin)
- Camp (cathelicidin antimicrobial peptide)
- Fpr2 (formyl peptide receptor 2)

Disease: dental caries
A teeth hard tissue disease that is characterized by damage to a tooth that can happen when decay-causing bacteria in your mouth make acids that attack the tooth’s surface, or enamel.
Identifier: DOID:216
Synonyms: carious dentin; Dental caries extending into pulp; Dental caries of smooth surface; Dental caries pit and fissure; Dental Decay; Dental White Spot
Parent terms: is a bacterial infectious disease; is a teeth hard tissue disease; is a Tooth Demineralization
Child terms with annotated genes: dentin caries (2); root caries (1)
